Factor: DDX21 (DExD-box helicase 21)
Species: Homo sapiens
Database: ChIP-Atlas target genes
Method: ChIP-seq peaks within 1 kb of the transcription start site, averaged over public experiments; at most 1,000 genes are listed

Genes ranked by mean peak score (1000):
WNK1, CIAO3, PANK4, IFTAP, ZNF169, TFEB, ZFYVE28, DSTYK, ORMDL3, NTAN1, CFAP99, COMMD9, ZNF749, TBL3, ATP5F1D, STAU1, ZNF605, PRRG2, NOSIP, MED15, ZNF862, C19orf53, BUB1B, NOP14, GRK4,
CCP110, CLEC16A, VPS50, HEPACAM2, NUDT13, GATB, RPIA, TMEM101, KBTBD7, TTC33, C12orf43, BOD1, TCEA2, HIKESHI, CLPB, ZFYVE1, PHF13, RAB1A, MAX, SMPD3, PAFAH2, CHMP4B, NUP153, RPS7, TMEM102,
COX7C, ZW10, KBTBD6, DDX23, ST3GAL2, MED11, TSC2, NTHL1, ABLIM2, CACNG7, WBP2, AHCYL2, ZNF337, METTL26, UBAC1, IFRD2, ZCCHC8, ZNF26, DMAC1, RAB29, UCKL1, PABPC1, BET1, RABAC1, WDPCP,
MDH1, PEMT, THYN1, ACAD8, GTF2H4, UCK1, TMEM115, BUB3, SNAPC3, GSPT1, TMTC3, CEP290, PPRC1, PANK3, LUC7L, USP31, TTC13, TBX6, PHB1, ZNF112, TMEM208, FBXL9P, SLC35B4, OSCAR, NDUFA3,
CNOT1, ZNF235, USP48, CCDC146, UQCC4, TRAPPC3, FBXO46, B3GALNT2, QTRT2, CCDC191, PSMD11, NUDCD1, ZNF420, STK25, TRUB1, THRAP3, TMEM245, PRAF2, CTU1, CLP1, DNM1L, ZNF189, MRPL50, SETMAR, SLC25A19,
MRPL19, RPS26, REXO2, LETM1, FASTKD1, ZNF547, TRAPPC2B, ZNF554, ING3, SLC38A7, SNX17, EIF2B4, CALR3, C19orf44, ASXL1, RPS3, RALGAPA2, TOR2A, SMARCAL1, ZNF773, INVS, ERP44, TOGARAM1, KLHL28, PCM1,
CHCHD6, TMEM59, MARS1, ARHGAP9, CRTC2, N4BP2L2, BTRC, CALCOCO1, SSR2, WDR87, SIPA1L3, USP35, KCTD21, GPKOW, PNKD, LTA4H, AAMP, RIC8B, RCN3, PSMC4, MMACHC, CCDC163, ATP5PO, SLX1B, SLX1A,
BOLA2, SCNM1, LYSMD1, NDUFS3, KBTBD4, FYCO1, THOC6, HCFC1R1, ZNF419, FAM222A, TMEM127, CIAO1, CDK8, DESI2, ZNF226, UBQLN4, LAMTOR2, VAMP7, INO80B, RALBP1, RAB5C, ZNF529, PIGU, RPS6KB2, LARS1,
TSSK6, NDUFA13, MITF, NUP107, PEX26, DPM3, ZFYVE19, DNAJC17, NPRL2, CYB561D2, RETSAT, TSNAXIP1, RANBP10, SYMPK, RAB30, FOXA3, MXI1, BCKDK, DFFA, SEC16B, PPP1R12C, CCDC174, AHCTF1, ABCF2, ZNF586,
BICD2, SNX27, SCAMP4, CNIH4, ADAT3, ZNF354C, SEC11C, GPT2, DDX47, ZNF599, BOLA2B, ZNF879, TMEM43, CHCHD4, MTRF1, UNK, ZNF444, CNOT4, DYNC1I2, RPS20, VEZT, FGD6, UBE2V1, TMEM109, DCP1A,
ZNF354A, ZNF354B, ZNF225, RAB3C, MRPL20, CC2D1A, BRME1, RPS13, BABAM1, POGLUT2, BIVM, SCAF1, CWC22, INTS1, AP2S1, KMT2B, BOLA2-SMG1P6, ILF3, TTC1, STX16, ZFP37, ZNF585A, ZNF221, SYT5, DPM2,
SMUG1, ZNF350, PNPLA6, TRAF7, TIMM21, FBXO15, ZNF527, RPL8, PA2G4, SASS6, ZNF56P, TMEM33, METTL3, ZC3H11A, ZNF230, PSMD4, ZNF628, PPP1R12B, GDAP1, RANGAP1, BOLA1, CLINT1, VIPAS39, RBL2, PSMB6,
CNPY2, AHSA1, WRNIP1, KAT7, HSPH1, ZNF500, EDEM2, UBR2, SEL1L, CAPN15, ZNF268, TMEM186, PMM2, ELP6, ZNF223, ZNF155, SCAMP3, TSSC4, AURKAIP1, ZNF548, FTL, ZNF417, GEMIN6, SSR3, UBA52,
AKIRIN2, VCPIP1, C8orf44-SGK3, MED27, SLC29A2, TXNDC9, EIF5B, ZDHHC14, CAPN10, MAD2L1BP, GTPBP2, ZNF224, STARD10, ZNF550, FBXO31, JOSD2, EXD2, TTLL11, RPGRIP1L, FTO, FBXW11, SNX16, WRAP73, SLC4A2, CDK5,
DYNC2LI1, ENOX2, MARCHF5, CPEB3, NCDN, KIAA0319L, FBXO48, APLF, PRPF4, CDC26, PHLPP1, TNFAIP1, NOS3, IFT20, CTDP1, ABRAXAS2, NPL, PDE6D, COPS7B, ING4, RAB7A, TRMT1L, SWT1, DGAT1, C8orf76,
BOD1L1, ARPP19, EIF2S2, SLMAP, CDK5RAP2, KAT2A, SMIM13, ZNF17, ZNF615, PGM2L1, FOXO4, C7orf25, GPANK1, CSNK2B, TMEM160, FAM193A, SF3B2, RPL15, NKIRAS1, FAM168A, MAF1, MTM1, ZNF165, POLR2E, SIRT2,
PRKCSH, NFKBIB, ODAD3, DDX49, COPE, BIRC5, MRPL24, FDPS, NDUFB10, IFRD1, SKP2, LMBRD2, C1orf159, MED24, FIS1, CREBL2, SF3B6, FAM228B, CCDC90B, SERP1, EIF2A, NUF2, PRR14, ETFDH, C4orf46,
ACP6, DHX33, MPI, FEM1A, CXXC1, CLDND1, NFKBIL1, ATP6V1G2, MICOS13, HSD11B1L, SHPK, FAM185A, CTNS, ZNFX1, ZNF284, BANP, SLC37A3, RNASEH2A, ATG4C, ZNF229, ZNF484, ZNF774, CCAR2, RPP30, CHCHD3,
IPO8, CIC, CEP350, HSPA13, ZFP91, LPXN, ZGPAT, ARFRP1, ZSCAN22, NCOA3, TOR1AIP1, SYT3, RBM6, POLR1B, GID4, ATPAF2, AHCY, TMED9, LRRC47, NEDD8-MDP1, NEDD8, GMPR2, ZNF587, SF3A3, UBL7,
HAUS6, SUGP1, MAU2, MAP1LC3B, SCYL3, ATP5MF-PTCD1, ATP5MF, SUFU, ACTR1A, LCORL, TFAP4, SLC38A9, ZNF317, RPL12, LRSAM1, CBX1, TMEM161A, NDUFS2, ZNF584, AKAP8, MGRN1, SLX4IP, RIDA, POP1, TOE1,
MUTYH, PDIA5, RTEL1, ZNF324B, TIMM13, CWC25, FARSA, TFPT, PRPF31, NME1-NME2, NME1, CFL1, ZNF37A, ZNF343, ZNF460, YWHAG, PHF12, TRAK2, STRADB, ZNF684, AP2B1, M6PR, KLRG1, GPR108, UTP11,
SHLD1, ATP13A1, L3MBTL2, TIGD6, HMGXB3, CEP97, PES1, AP5S1, PUS3, DDX25, NMT1, DCAKD, SOX6, C11orf58, BCORL1, SERPINI1, PDCD10, COA3, CNTD1, RPL18A, ARMC5, GTF2I, HIRIP3, RPL37, CIAO2A,
VKORC1, ZNF721, ZNF577, PIGG, KANSL1, PSMB4, XRRA1, SPCS2, ELOC, SERBP1, SSNA1, ANAPC2, EIF1B, NCLN, JRK, FSD1, SESN1, CSRNP2, CEP57L1, ALG10B, STRIP1, WDTC1, WDR46, PFDN6, VPS41,
ZNF2, LEMD2, RBBP5, CRK, ZNF776, GINS3, RPS21, R3HCC1L, NUCB1, UFSP2, CAND1, PSMD10, ATG4A, MAPKAPK5, DHX30, TMEM69, GPBP1L1, PPP1R13L, POLR1G, PPP6C, AP2M1, DNM2, MORF4L1, EXOC4, UBA1,
WASF1, IPO7, CDC40, PTBP1, YIPF2, TIMM29, ZNF211, SNRPB2, SCRIB, USP30, SDCCAG8, CEP170, CTNNBL1, SRCAP, LOC730183, THAP1, PDE4DIP, KHDC4, DNAAF3, NOP16, HIGD2A, ZNF772, ZNF567, SZRD1, DCTN2,
BAX, TERF2, ZNF133, NFXL1, PPP2R5B, NDUFV1, MVB12A, ZNF513, RPP40, INTS9, HMBOX1, MRPS31, EMSY, EIF3CL, EIF3C, OPA1, KBTBD8, SRPRB, PTCD3, POLR1A, RDH14, KCTD5, MEA1, KLHDC3, ITPR1,
WAPL, ADSS2, ZNF384, PRCC, ZNF233, SPECC1, DERL1, SIRT4, PRPF6, PCNX3, MAP3K11, ZBTB8B, HTRA2, ALG14, TMED10, RPS27, CCDC150, RNMT, MIMS1, CRADD, MRPL21, IGHMBP2, PSMA2, MRPL32, ZNF45,
RPS19, ZDHHC16, EXOSC1, ZBTB7A, ZNF416, ZNF691, MRPS23, NAPB, MYL6B, UBE2N, ZNF805, ZNF331, AIRIM, ZSCAN32, ZNF174, HSBP1, SFXN5, ALKBH3, PSMC5, FTSJ3, KNSTRN, METTL17, RFX1, HEXIM2, ENTREP3,
BRMS1L, VAPA, ADAT1, EXOSC4, STX10, IER2, HDAC8, TUT1, ABCC5, ZNF624, RAB5IF, CCDC117, RNASEH2C, ZNF540, ZNF227, CDK9, TSACC, CCT3, ZNF549, CYCS, CD2BP2, MRPS26, CCDC77, AQR, ZNF180,
TTC31, CCDC142, RACGAP1, C16orf86, LMNA, LIN37, SPHK2, RPL18, CARS1, CLDN12, RAB1B, TMEM230, LRWD1, ALKBH4, DTX2, EXOC6B, ZNF649, TSNAX, INPP5B, USPL1, HMGB1, TMEM147, GTF2H3, EIF2B1, VPS35L,
TM9SF4, NR6A1, MRPS15, CANT1, RBM41, NOC4L, DDX51, DEDD, RAD51B, ZSCAN20, ZNF814, SKIC3, ARSK, ZNF277, DOCK4, LAMP1, DARS2, CENPL, APH1A, SYNJ2BP-COX16, SYNJ2BP, WDR24, TIMM22, GRWD1, DNAJA3,
TOP3A, SMCR8, RPL6, LMAN2, ZNF274, FRA10AC1, UBE2Q1, TPGS1, ZNF571, SART1, PCIF1, SGF29, DPH2, TRPC4AP, IPO13, POLK, GBA1, CERT1, SECISBP2, PHF23, NUP205, RPL29, MFF, TOR1A, TMEM94,
IQGAP3, ERLEC1, ASB3, FBXO38, CEP128, SRRM2, MRPS22, ARMH3, KIF15, KIAA1143, GFUS, ZNF764, RARS1, GFM1, HSP90B1, DNAJB6, ZNF589, RAB8B, ZNF32, CSDE1, NOLC1, ZNF883, POLRMT, EXO1, TACO1,
ZNF570, ZNF569, SSBP1, TMEM150A, CLPTM1L, TRIP4, TMEM248, PRUNE1, MINDY1, IPPK, CDC6, ZNF446, NDUFB7, HBP1, SYNGR4, PSMD3, SKIC2, NELFE, IGSF9, RPL22, ZNF300, NUMA1, MTMR9, LRTOMT, TMOD3,
TBC1D23, JTB, MATCAP2, PLEKHA1, NDUFAF5, ESF1, ZNF286A, VPS45, ZNF304, KRR1, SNRPE, ZNF461, FHIT, RNF121, NSA2, LOC100133315, GFM2, NUP214, RPL34, NMNAT1, LZIC, ADAM22, TIAL1, OSBPL11, ZNF552,
RPL27, FTSJ1, FCSK, ECH1, THAP4, ATG4B, PNISR, CLPP, DMAP1, LSM10, TOMM22, RPTOR, ATL3, WDFY2, DNAJC18, TVP23B, ZNF140, FOXO3B, CCDC59, ZCWPW2, AZI2, DUS3L, ZNF449, SPDYE14, SPDYE10,
SUPT5H, SMN2, SMN1, MYBL1, ZNF606, ZFR, RPLP2, ZNF573, FNTB, DUS2, DDX28, RPS3A, COX16, ANGEL2, SMIM30, CUEDC2, CDK5RAP1, FAM234B, WASHC3, COG3, THOC3, ADIPOR2, GON4L, UTP25, ZNF668,
XPOT, ZBTB45, MEN1, IMP4, VMA22, MEX3A, TMEM258, FEN1, UTP3, UBAP2, SNAP47, JMJD4, TMEM222, AMD1, CCDC22, SSU72, RPS28, NDUFA7, RWDD1, GGPS1, ARID4B, ZNF25, DAAM1, NUTF2, CENPT,
PPIL2, ZNRD2, STK40, FBXO9, EED, SPEF1, FAM193B, WASHC4, PLAA, IFT74, ZFP14, GPD1L, NR1H2, ITCH, TUBD1, RPS6KB1, RAD23A, PCID2, CUL4A, KATNAL1, ZNF74, MRPL54, APBA3, PRORP, PPP2R3C,
SERTAD3, HACE1, ZBTB17, USE1, RUVBL1, ATP6V1F, SETDB1, DFFB, CEP104, MAMSTR, FAM32A, CCDC124, RBBP9, CCDC126, ZRANB3, R3HDM1, LMTK3, ZNF565, ZNF146, CTIF, TRIM16, PSMF1, FBXL18, DNAJC11, LRRC45
